MTMR3 (Homo sapiens): relations recorded in curated interaction databases

MTMR3 interacts with ABCF3 (BioGRID) [PMID 33961781]; AIPL1 (BioGRID) [PMID 33961781]; ALOX5 (IntAct/BioGRID) [PMID 28514442, 33961781]; ANKRD28 (IntAct/BioGRID) [PMID 24255178]; ATM (IntAct/BioGRID) [PMID 26496610]; AURKA (IntAct/BioGRID) [PMID 26186194, 27432908, 28514442, 32989298, 33961781]; CDC25B (BioGRID) [PMID 33961781]; CEP55 (BioGRID) [PMID 25659891]; CUL3 (IntAct/BioGRID) [PMID 21145461, 35563538]; DERL1 (BioGRID) [PMID 34079125]; DNAJC10 (IntAct/BioGRID) [PMID 28514442, 33961781]; DSCR9 (IntAct) [PMID 35914814]; EDEM1 (BioGRID) [PMID 32423001]; EGLN3 (IntAct/BioGRID) [PMID 26972000]; EXOSC1 (IntAct) [PMID 12419256]; EXOSC5 (IntAct/BioGRID) [PMID 32296183]; EXOSC7 (IntAct) [PMID 12419256]; EXOSC8 (IntAct) [PMID 12419256]; EYA3 (BioGRID) [PMID 27432908]; FGFR2 (IntAct/BioGRID) [PMID 28065597]; FIS1 (BioGRID) [PMID 32877691]; GOLGA2 (IntAct) [PMID 26787466]; GTF3C4 (BioGRID) [PMID 33961781]; GTSE1 (BioGRID) [PMID 33961781]; HDAC11 (IntAct/BioGRID) [PMID 28514442, 33961781].
MTMR3 interacts with HEATR1 (BioGRID) [PMID 27432908]; HERC2 (BioGRID) [PMID 25476789]; HIVEP1 (BioGRID) [PMID 21988832]; HSF2BP (BioGRID) [PMID 33961781]; IL10 (BioGRID) [PMID 33961781]; IPO5 (BioGRID) [PMID 27432908]; LONRF1 (IntAct/BioGRID) [PMID 32296183]; MAPK1IP1L (BioGRID) [PMID 27432908]; MED18 (IntAct/BioGRID) [PMID 28514442, 33961781]; MLST8 (IntAct/BioGRID) [PMID 26787466]; MTMR4 (IntAct/BioGRID) [PMID 25659891, 26787466, 27432908, 27880917, 28675297]; MTOR (IntAct/BioGRID) [PMID 26787466]; NDUFA3 (BioGRID) [PMID 35271311]; NUP205 (BioGRID) [PMID 27432908]; ORC4 (BioGRID) [PMID 27432908]; PCNA (IntAct) [PMID 26030842]; PLK1 (IntAct/BioGRID) [PMID 25659891, 27432908, 27880917]; PNO1 (IntAct/BioGRID) [PMID 26186194, 28514442, 33961781]; RAF1 (IntAct) [PMID 37045861]; RANGAP1 (BioGRID) [PMID 35271311]; RECQL4 (BioGRID) [PMID 29229926]; RHOT2 (BioGRID) [PMID 32877691]; RPTOR (IntAct/BioGRID) [PMID 26787466]; S100A2 (BioGRID) [PMID 33961781]; SLU7 (BioGRID) [PMID 33961781].
MTMR3 interacts with SSBP1 (BioGRID) [PMID 27432908]; STN1 (BioGRID) [PMID 33961781]; SYNE3 (BioGRID) [PMID 34079125]; THOC2 (IntAct/BioGRID) [PMID 26496610]; TMEM68 (BioGRID) [PMID 33961781]; TOP3B (BioGRID) [PMID 35748872]; TRIM25 (BioGRID) [PMID 29117863]; TRIM67 (BioGRID) [PMID 36215168]; TULP3 (IntAct/BioGRID) [PMID 28514442, 33961781]; VIRMA (BioGRID) [PMID 29507755]; WRAP73 (BioGRID) [PMID 26186194]; YWHAB (IntAct/BioGRID) [PMID 28514442, 33961781, 35271311]; YWHAE (BioGRID) [PMID 35271311]; YWHAG (IntAct/BioGRID) [PMID 28514442, 33961781, 35271311]; YWHAH (IntAct/BioGRID) [PMID 28514442, 33961781, 35271311]; YWHAZ (BioGRID) [PMID 35271311].